Organism: Mus musculus
Source: Alliance of Genome Resources disease annotations
Evidence codes: IEA electronic annotation

Associated genes (7):
- Cxcr4 (C-X-C motif chemokine receptor 4): implicated via orthology, IEA based on CXCR4 (Hsa)
- Fcgr4 (Fc receptor, IgG, low affinity IV): implicated via orthology, IEA based on FCGR3A (Hsa)
- Gpx3 (glutathione peroxidase 3): marker via orthology, IEA based on GPX3 (Hsa)
- Il10 (interleukin 10): implicated via orthology, IEA based on IL10 (Hsa)
- Il6 (interleukin 6): implicated via orthology, IEA based on IL6 (Hsa)
- Irf4 (interferon regulatory factor 4): marker via orthology, IEA based on IRF4 (Hsa)
- Myd88 (myeloid differentiation primary response gene 88): implicated via orthology, IEA based on MYD88 (Hsa)

Disease: lymphoplasmacytic lymphoma
A B-cell lymphoma characterized by the accumulation of monoclonal cells in the bone marrow and peripheral lymphoid tissues, and associated with the production of serum immunoglobulin M (IgM) monoclonal protein.
Identifier: DOID:0060901
Synonyms: familial Waldenstrom's macroglobulinaemia; familial Waldenstrom macroglobulinaemia; familial Waldenstrom macroglobulinemia; familial Waldenstroms macroglobulinaemia; immunocytoma; lymphoplasmacytic lymphoma with IgM gammopathy
Parent terms: is a lymphoproliferative syndrome; is a vascular hemostatic disease; is a plasma cell neoplasm; is a B-cell lymphoma; is a Paraproteinemias; is a macroglobulinemia
